Organism: Rattus norvegicus
Source: miEAA, GO Annotations indirect mature

microRNAs (18):
- rno-miR-1-3p
- rno-miR-124-3p
- rno-miR-128-3p
- rno-miR-132-3p
- rno-miR-133a-3p
- rno-miR-133a-5p
- rno-miR-133b-3p
- rno-miR-139-5p
- rno-miR-141-3p
- rno-miR-146a-5p
- rno-miR-200a-3p
- rno-miR-23a-3p
- rno-miR-26b-5p
- rno-miR-30a-5p
- rno-miR-30c-5p
- rno-miR-34a-5p
- rno-miR-450a-5p
- rno-miR-500-3p

microRNA set: cell cortex (GO:0005938)
